# 1-[2-methyl-4-(1-oxo-2,3-dihydroisoindol-4-yl)phenyl]-3-(3-methylphenyl)urea

Organism: Homo sapiens
Source: DSigDB
Evidence: kinase inhibitor profiling, Roche panel

Targets (3):
- RET (ret proto-oncogene): Ki 12.5893 nM
- FLT1 (fms related receptor tyrosine kinase 1): Ki 7.94328 nM
- KDR (kinase insert domain receptor): Ki 5.01187 nM
